4-hydroxymandelate synthase activity
Sus scrofa, Gene Ontology annotations

Catalysis of the reaction: 4-hydroxyphenylpyruvate + O2 = 4-hydroxymandelate + CO2.

Identifier: GO:0050585
Parent terms: is a oxidoreductase activity, acting on single donors with incorporation of molecular oxygen, incorporation of two atoms of oxygen
Aspect: molecular function
Evidence codes: IBA biological aspect of ancestor; IEA electronic annotation

Genes annotated directly (1):
- HPDL (4-hydroxyphenylpyruvate dioxygenase like): enables, IBA; IEA
